Organism: Rattus norvegicus
Source: Rat Genome Database, Mammalian Phenotype annotations

Genes whose perturbation gives this phenotype (2):
- Fh (fumarate hydratase): PMID:27556703
- Csf1r (colony stimulating factor 1 receptor): PMID:30249809

Phenotype: decreased monocyte cell number
reduced count of the large, phagocytic mononuclear leukocytes produced in the vertebrate bone marrow and released into the blood
Identifier: MP:0000223
Synonyms: decreased monocyte count; decreased monocyte number; reduced monocyte cell number; reduced monocyte count
Parent terms: is a decreased leukocyte cell number; is a abnormal monocyte cell number
